# autosomal recessive cutis laxa type IIIB

Organism: Danio rerio
Source: Alliance of Genome Resources disease annotations
Evidence codes: IEA electronic annotation

An autosomal recessive cutis laxa type III that has material basis in homozygous or compound heterozygous mutation in the PYCR1 gene on chromosome 17q25.

Associated genes (2):
- pycr1a (pyrroline-5-carboxylate reductase 1a): implicated via orthology, IEA based on PYCR1 (Hsa)
- pycr1b (pyrroline-5-carboxylate reductase 1b): implicated via orthology, IEA based on PYCR1 (Hsa)

Identifier: DOID:0070138
Synonyms: ARCL3B; De Barsy syndrome B
Parent terms: is a autosomal recessive cutis laxa type III
